# DNA strand displacement

Organism: Bos taurus
Source: Gene Ontology annotations
Aspect: biological process
Evidence codes: IEA electronic annotation

The rejection of the broken 3' single-strand DNA molecule that formed heteroduplex DNA with its complement in an intact duplex DNA. The Watson-Crick base pairing in the original duplex is restored. The rejected 3' single-strand DNA molecule reanneals with its original complement to reform two intact duplex molecules.

Genes annotated directly (1):
- RTEL1 (regulator of telomere elongation helicase 1): involved in, IEA

Identifier: GO:0000732
Synonyms: strand displacement
Parent terms: is a DNA metabolic process; part of DNA recombination
